Transcription factor: ZNF616 (zinc finger protein 616)
Species: Homo sapiens
Database: ChEA3 tissue library, innate immunity
Content: genes co-expressed with the factor in samples of this tissue

Co-expressed genes (300):
HMGN1P8, RP11-59H7.1, AGGF1P10, KIF4CP, RP11-652G5.2, TEX13D, PRSS2, CTD-3093B17.2, RP11-73M18.11, XTBD1P2, RP11-348M3.6, RP11-552J9.1, OR4K2, MTCO1P56, RP3-455H14.1, CTB-2L9.1, RP11-640N20.1, AC013470.8, CTC-505O3.1, RP11-363I22.3, RPL17P37, RP11-451O13.1, IGLV3-12, CABP5, IGLV3-1,
PGM5P4, PRDM12, RP11-804F13.2, HHIPL1, HNF1B, RP11-266L9.3, C9orf43, MTMR8, BCL6B, RP11-755J8.1, DMRTC2, FAM194C, UBE2D3P2, RP11-289I10.2, RTTN, RP11-212P7.1, TRIM62, RP11-401N16.2, BEND3P1, RP11-38C17.1, AL356289.1, RPL13AP23, CADPS2, WDR5B, PCDHGC5,
SLC25A42, DSCAML1, EGF, PRSS1, PALB2, RP11-114F3.2, RP11-98J23.1, SLC6A16, UBA52P7, POM121L1P, EEF1B2P1, MRPS21P9, KRT42P, MAST3, APOM, RP11-175P13.3, CYP3A7, ADCY10, RP11-345J4.6, RP11-192C21.1, GYPE, PRSS55, GPR75, ZNF382, RP3-472M2.2,
CH17-125A10.1, PCDHGB2, KRT18P41, RP11-727F15.14, DOC2GP, PRAMENP, SULT2B1, BMS1P7, LIN9, ZNF138, RP11-1012A1.4, RP11-167N24.3, PMP2, STPG2, DNAJB7, EEF1AKMT2, IGHV3-74, MKX, DUX4L19, RP11-6B6.3, RPL30P14, ECT2L, C16orf82, AC092106.1, LBHD1,
PABPC1P1, IGHJ6, H1-12P, KLHL11, CHIAP2, TBC1D27P, G6PC2, TARS2, ITSN2, ZSCAN22, COL4A4, PFN4, POMT1, IGLC5, ADAMTSL2, EXOC2, SULT1C5P, AC005300.5, RP11-255H23.2, HMGN1P10, ZNF570, VWA2, KCNQ5, SMIM15, DUX4,
HNRNPA1P3, ANGPTL1, SPDYE9, DUSP8P5, RP11-791G16.2, ADCY10P1, AC006987.4, MPIG6B, ZBTB14, MGAT4EP, MTRNR2L5, RP11-613M5.2, RP11-333E13.2, MMS19, FOXO1, PIGO, ASB15, CCDC13, SPDYE11, EGFL6, KRABD5, RGS22, RPL7AP26, RP11-102M11.1, BBS12,
TBC1D5, FAAHP1, CCDC28A-AS1, NEURL1, MED15P9, IGSF9B, SLC47A2, ZCWPW2, ADAMTSL5, DDX20, GLUD1P3, TMPRSS7, GYPA, RNF123, IGLC1, RADX, TERF1, TTN, PRUNE1, WFDC12, TP53I11, AGGF1P8, NCBP1, AIPL1, DLX6,
MRPL53P1, PTPRVP, WDR70, AKAP10, ZNF574, RPS18P12, VPS13B, KIZ, HYLS1, BRCC3, CREB1, CTA-276O3.4, UBE2Q2P2, RP11-345P4.6, TMEM232, SMYD5, PTER, RP1-223H12.5, RBM45, UBR7, FLT4, EFHD1, JPH3, RP11-701H24.9, CTD-3138B18.4,
FADS6, FUT6, CUZD1, CCDC148, WDR36, LRRC56, APOBEC3C, ELOCP33, HIF1AN, TPTE2P1, PIK3C2A, TFCP2, CRCP, ESCO1, SLC18A1, PCSK7, KLHDC1, RP11-175B9.3, NOL10, AGAP12P, MED21, RPS20P22, LMBR1, SDHAP1, AGFG2,
RP11-390M11.1, TIAM2, PPP1R3E, BICDL2, AC005086.1, STPG1, RP11-179A10.2, RNF216P1, SLC25A38, RP6-218J18.2, CD300LD, CSNK1A1P1, FBXO2, AC019109.1, NPM1P17, DHRS1, NUDT4B, NUDT4P2, RNF222, COL9A1, RP11-96O20.4, RP11-778D9.4, GJD4, ANKZF1, FCRL1,
MAPKAPK5, ACBD6, UNC45A, LRRFIP1P1, THBS3, DNAH12, PATE4, OXSM, ZNF107, SULT2A1, UBR1, IGHVII-23-1, RP3-449O17.1, SLC25A41, RBPMS, TSPAN31, HRG, PCDHB9, KLF2P2, FBXO8, MEF2C, CTSLP2, ZNF157, AACSP1, PCDHGA6,
IGDCC3, MAP4K1, CCNT1, DRC12, KBTBD12, GPR4, VRTN, RBM4B, NPHP3, CMTR2, USP21, TDP1, MS4A10, BHMT2, ACYP1, FXYD3, SPATA2P1, PBOV1, ADH6, ASZ1, SH2D6, ZNF66, BEST3, RPL30P11, OR2A20P
